long-chain fatty acyl-CoA binding
Saccharomyces cerevisiae S288C, Gene Ontology annotations

Binding to a long-chain fatty acyl-CoA, any derivative of coenzyme A in which the sulfhydryl group is in a thioester linkage with a long-chain fatty-acyl group. A long-chain fatty acid has an aliphatic tail containing 13 to 22 carbons.

Identifier: GO:0036042
Synonyms: long-chain fatty acyl-coenyme A binding
Parent terms: is a fatty-acyl-CoA binding
Aspect: molecular function
Evidence codes: IBA biological aspect of ancestor; IMP mutant phenotype

Genes annotated directly (1):
- ACB1 (long-chain fatty acid transporter ACB1): enables, IMP PMID:11294913; IBA
